Phenotype: Abnormality of prenatal development or birth
Species: Homo sapiens
Database: Human Phenotype Ontology gene annotations
Description: An abnormality of the fetus or the birth of the fetus, excluding structural abnormalities.
Identifier: HP:0001197
Parent terms: is a Phenotypic abnormality
Child terms with annotated genes: Abnormalities of placenta or umbilical cord (136); Abnormality of the amniotic fluid (523); Premature birth (199); Abnormal delivery (128); Low APGAR score (20); Postterm pregnancy (5); Abnormal embryonic development (12); Fetal anomaly (628); Delayed passage of meconium (14)
Further genes annotated only to more specific terms: 1098

Genes with this phenotype in their diseases (13):
- AARS1 (alanyl-tRNA synthetase 1): Trichothiodystrophy (ORPHA:33364, occasional)
- CARS1 (cysteinyl-tRNA synthetase 1): Trichothiodystrophy (ORPHA:33364, occasional)
- CYP11A1 (cytochrome P450 family 11 subfamily A member 1): Inherited isolated adrenal insufficiency due to partial CYP11A1 deficiency (ORPHA:289548, very frequent); 46,XY difference of sex development-adrenal insufficiency due to CYP11A1 deficiency (ORPHA:168558, very frequent)
- DBR1 (debranching RNA lariats 1): Trichothiodystrophy (ORPHA:33364, occasional)
- EBP (EBP cholestenol delta-isomerase): X-linked dominant chondrodysplasia punctata (ORPHA:35173, occasional)
- ERCC2 (ERCC excision repair 2, TFIIH core complex helicase subunit): Trichothiodystrophy (ORPHA:33364, occasional)
- ERCC3 (ERCC excision repair 3, TFIIH core complex helicase subunit): Trichothiodystrophy (ORPHA:33364, occasional)
- GTF2E2 (general transcription factor IIE subunit 2): Trichothiodystrophy (ORPHA:33364, occasional)
- GTF2H5 (general transcription factor IIH subunit 5): Trichothiodystrophy (ORPHA:33364, occasional)
- MPLKIP (M-phase specific PLK1 interacting protein): Trichothiodystrophy (ORPHA:33364, occasional)
- RNF113A (ring finger protein 113A): Trichothiodystrophy (ORPHA:33364, occasional)
- SATB1 (SATB homeobox 1): KOHLSCHUTTER-TONZ SYNDROME-LIKE (OMIM:619229, 2/15)
- TARS1 (threonyl-tRNA synthetase 1): Trichothiodystrophy (ORPHA:33364, occasional)
